microRNA set: mir-875
Organism: Homo sapiens
Source: miEAA, miRBase Family precursor

microRNAs (1):
- hsa-mir-875
